# organ system

Organism: Mus musculus
Source: Alliance of Genome Resources curated wild-type expression
Aspect: anatomical structure
Further genes annotated only to more specific terms: 15340

Genes expressed here (40):
- Amfr (autocrine motility factor receptor): (TS15, RNA in situ) PMID:18537943; (TS17, RNA in situ) PMID:18537943; 1 more
- Asnsd1 (asparagine synthetase domain containing 1): (TS23, RNA in situ) PMID:21267068
- Aspn (asporin): (TS23, RNA in situ) PMID:11152695
- Bmpr1b (bone morphogenetic protein receptor, type 1B): (TS14, RNA in situ) PMID:19393343; (TS13, RNA in situ) PMID:19393343
- Cbln2 (cerebellin 2 precursor protein): (TS23, RNA in situ) PMID:21267068
- Cdh11 (cadherin 11): (TS17, RNA in situ); (TS20, RNA in situ)
- Cldn6 (claudin 6): (TS20, RNA in situ); (TS17, RNA in situ)
- Cpm (carboxypeptidase M): (TS26, northern) PMID:19200403; (TS22, northern) PMID:19200403
- Dzip1 (DAZ interacting protein 1): (TS23, RNA in situ) PMID:21267068
- Eif5a (eukaryotic translation initiation factor 5A): (TS21, immunohistochemistry) PMID:20458750
- Ewsr1 (Ewing sarcoma breakpoint region 1): (TS17, RNA in situ)
- Fancc (Fanconi anemia, complementation group C): (TS16, RNA in situ) PMID:8789444
- Flt1 (FMS-like tyrosine kinase 1): (TS23, RT-PCR) PMID:14517396
- Gata3 (GATA binding protein 3): (TS17, RNA in situ)
- Gata6 (GATA binding protein 6): (TS19, RNase protection) PMID:10608869
- Gpi1 (glucose-6-phosphate isomerase 1): (TS15, RNA in situ) PMID:18537943; (TS17, RNA in situ) PMID:18537943
- Homez (homeodomain leucine zipper-encoding gene): (TS13, RNA in situ) PMID:12925734; (TS14, RNA in situ) PMID:12925734
- Itpr1 (inositol 1,4,5-trisphosphate receptor 1): (TS24, RNA in situ) PMID:9986730; (TS20, RNA in situ) PMID:9986730; 1 more
- Kdm4b (lysine (K)-specific demethylase 4B): (TS25, RNA in situ) PMID:27023172
- Msn (moesin): (TS23, RNA in situ) PMID:21267068
- Mtss1 (MTSS I-BAR domain containing 1): (TS20, RNA in situ) PMID:12482861
- Ncam1 (neural cell adhesion molecule 1): (TS14, RNA in situ) PMID:8330525
- Ninj1 (ninjurin 1): (TS23, RNA in situ) PMID:21267068
- Nkx2-5 (NK2 homeobox 5): (TS15, RNA in situ) PMID:9778505
- Nrp2 (neuropilin 2): (TS23, RNA in situ) PMID:9331348
- Nwd2 (NACHT and WD repeat domain containing 2): (TS22, RNA in situ) PMID:36341976
- Nxn (nucleoredoxin): (TS23, RNA in situ) PMID:21267068
- Plp1 (proteolipid protein (myelin) 1): (TS21, immunohistochemistry) PMID:15139298
- Ppp1r12a (protein phosphatase 1, regulatory subunit 12A): (TS16, immunohistochemistry) PMID:19437030; (TS25, immunohistochemistry) PMID:19437030
- Prickle2 (prickle planar cell polarity protein 2): (TS22, RNA in situ) PMID:16487141
- Rb1 (RB transcriptional corepressor 1): (TS20, northern) PMID:2671991
- Scx (scleraxis scleraxis bHLH transcription factor): (TS23, RNA in situ) PMID:21267068
- Smarcc1 (SWI/SNF related BAF chromatin remodeling complex subunit C1): (TS20, RNA in situ) PMID:11604513; (TS22, RNA in situ) PMID:11604513
- Sparcl1 (SPARC-like 1): (TS24, RNA in situ) PMID:9199668
- Spint2 (serine protease inhibitor, Kunitz type 2): (TS17, RNA in situ)
- St8sia4 (ST8 alpha-N-acetyl-neuraminide alpha-2,8-sialyltransferase 4): (TS23, RNA in situ) PMID:21267068
- Stk17b (serine/threonine kinase 17b (apoptosis-inducing)): (TS27, RNA in situ) PMID:16517594
- Wdr11 (WD repeat domain 11): (TS23, RNA in situ) PMID:21267068
- Ywhaq (tyrosine 3-monooxygenase/tryptophan 5-monooxygenase activation protein theta): (TS17, RNA in situ); (TS20, RNA in situ)
- Zfp750 (zinc finger protein 750): (TS23, RNA in situ) PMID:21267068

Identifier: EMAPA:16103
Parent terms: part of embryo; part of mouse
Child terms with annotated genes: cardiovascular system (6635); sensory organ system (8895); visceral organ system (12413); alimentary system (8823); genitourinary system (10345); nervous system (12112); respiratory system (6706); liver and biliary system (6219); urinary system (8682); reproductive system (8843); integumental system (4857); hemolymphoid system (5688); musculoskeletal system (6102); endocrine system (4163); exocrine system (4303); hematopoietic system (798); musculature (4697); immune system (4320)
